glycerol-3-phosphate biosynthetic process
Xenopus laevis, Gene Ontology annotations

The chemical reactions and pathways resulting in the formation of glycerol-3-phosphate, a phosphoric monoester of glycerol.

Identifier: GO:0046167
Synonyms: glycerol-3-phosphate anabolism; glycerol-3-phosphate biosynthesis; glycerol-3-phosphate formation; glycerol-3-phosphate synthesis
Parent terms: is a glycerol-3-phosphate metabolic process; is a organophosphate biosynthetic process; is a carbohydrate derivative biosynthetic process
Aspect: biological process
Evidence codes: ISS sequence or structural similarity

Genes annotated directly (1):
- gk5.L (glycerol kinase 5 L homeolog): acts upstream of or within, ISS
